Organism: Drosophila melanogaster
Source: Gene Ontology annotations
Aspect: cellular component
Evidence codes: IDA direct assay

Genes annotated directly (2):
- AGO2 (Argonaute 2): is active in, IDA PMID:16880270
- gw (gawky): is active in, IDA PMID:16880270; IDA PMID:26930655

GO term: GW body
A ribonucleoprotein granule located in the cytoplasm and the nucleus. GW-bodies minimally contain the Argonaute2 (Ago2) and TNRC6B proteins, together with specific target RNAs.
Identifier: GO:0140364
Synonyms: GW-body
Parent terms: is a ribonucleoprotein granule
